Set: BPH-1
Species: Homo sapiens
Database: Harmonizome dataset COSMIC Cell Line Gene CNV Profiles
Description: Human benign prostate hyperplasia; prostate epithelial cells from a 68-year-old man with benign prostate hyperplasia; cells were immortalized with SV-40 large T-antigen; cells were described to express cytokeratins 8, 18, and 19 (but not 14) and to metabolize prostatic androgens. (BRENDA Tissue and Enzyme Source Ontology, BTO_0001323)
Set type: cell line
Association: gene-cell line associations by copy number variation of gene across cell lines
Measurement: copy number variation by microarray

Low copy number (4):
- CFHR3 (complement factor H related 3)
- CFHR1 (complement factor H related 1)
- FFAR3 (free fatty acid receptor 3)
- CES1P1 (carboxylesterase 1 pseudogene 1)
